# pertussis

Organism: Homo sapiens
Source: Harmonizome dataset DISEASES Text-mining Gene-Disease Association Evidence Scores
Set type: disease
Association: gene-disease associations from automated text-mining of biomedical literature
Measurement: association by text-mining

A commensal bacterial infectious disease that results_in inflammation located_in respiratory tract, has_material_basis_in Bordetella pertussis, or has_material_basis_in Bordetella parapertussis, which produce toxins that paralyze the cilia of the respiratory epithelial cells. The infection is characterized by a prolonged, high-pitched, deeply indrawn breath (whoop). (Human Disease Ontology, DOID_1116)

Genes (178):
DPT, CD79A, ADCY2, CALM3, CALM2, CALM1, GNA15, GNA11, RLIM, PARP1, NPW, SAC3D1, ART3, GPR101, ADPRS, CSN1S1, TLR4, GNAZ, CD4, NELFCD, MCHR2, MBP, SLC38A4, HES5, IL1B,
P2RY2, PHF5A, INS, ALB, EEF2, RHO, GNAQ, PRRC2A, SRPX2, KCNJ14, ITGAM, MCHR1, ZNF185, IL5, SCN1A, PLA2G1B, DOLK, CNTN5, IL4, BARX1, SUMF2, RBP3, SRGN, ERAS, UBASH3B,
KNG1, TNF, HTR1A, TOX, POMC, RGS11, SAG, SLC4A1, TSPO, CSF1R, VIP, TICAM1, HSPD1, WAC, IARS1, YJU2B, C5AR1, DEGS1, ACSL1, USP5, NOB1, SUCLG2, IL2, EMILIN1, NDUFAB1,
IL10, DEFB1, SSTR1, CCR7, ARSI, OPRM1, DHRS2, PER1, VIPR2, ENSA, ADCY4, DNAJC16, LYZ, ADCY7, ITCH, CD53, NOTO, PSENEN, CD79B, IL1A, IL6, C5AR2, GLUL, BAG6, INA,
SERPINB6, CD69, MYH7, IL17A, DNAH8, CD47, PLP1, TAC1, ADCY1, ADCY3, F2R, TOLLIP, AMT, HADHB, CCDC27, LIPE, SEPTIN3, ADCY10, OLIG1, HSF4, ADSS2, NPFF, ADRA1B, CD19, SLC22A3,
SUMF1, SAMM50, HEXA, ADCY9, SSTR2, NPR1, GUCY2C, ALYREF, LTB, ADCY6, ADCY5, RASD1, POU3F2, BLVRB, TOX3, MOGS, PRKCZ, ADRA1A, CKAP5, DCPS, CNR1, DYNC1I2, CCL21, LIG3, CFP,
ATOX1, ADCY8, SPAM1, IRAK3, CREM, RD3, GCG, CSF2, YES1, CD86, TFCP2, HP, SAMHD1, BLOC1S6, TNNT1, INVS, HPR, GRP, CPT2, GRAP2, SEPTIN4, PRDM2, TUB, ATG4C, TIRAP,
TMTC1, TACR1, INTS11
